CAAX-box protein maturation
Xenopus laevis, Gene Ontology annotations

A series of specific posttranslational modifications to the CAAX box region of CAAX box proteins. CAAX box proteins are eukaryotic proteins that contain a CAAX motif where the C is a cysteine, the two A residues are aliphatic amino acids and the X can be one of several amino acids. The CAAX-box proteins undergo three sequential, enzymatic, post-translational modifications essential to their targeting: First, the proteins are prenylated by one of two prenyltransferases called farnesyltransferase and geranylgeranyltransferase-I. Prenylation results in the covalent attachment of either farnesyl or geranylgeranyl isoprenoid groups to the cysteine in the CAAX box motif. Prenylation is followed by proteolytic removal of the last three amino acids of the protein (AAX). Finally, the newly exposed carboxylate group of the isoprenylcysteine is methylated by an ER-associated prenyl-dependent carboxylmethyltransferase.

Identifier: GO:0080120
Parent terms: is a protein maturation
Child terms with annotated genes: CAAX-box protein processing (2)
Aspect: biological process
Evidence codes: IEA electronic annotation

Genes annotated directly (1):
- rce1.S (Ras converting CAAX endopeptidase 1 S homeolog): acts upstream of or within, IEA

Further genes annotated to more specific terms (1):
- zmpste24.L (zinc metallopeptidase STE24 L homeolog)
